Disease: obsessive-compulsive disorder
Species: Rattus norvegicus
Database: Rat Genome Database disease ontology annotations
Description: An anxiety disorder that involves unwanted and repeated thoughts, feelings, ideas, sensations (obsessions), or behaviors that make them feel driven to do something (compulsions).
Identifier: DOID:10933
Synonyms: anancastic neurosis; anankastic personality; obsessive-compulsive disorders; obsessive-compulsive neuroses; obsessive-compulsive neurosis; OCD
Parent terms: is a anxiety disorder
Evidence codes: IDA direct assay; IEP expression pattern; ISO sequence orthology

Genes annotated directly (13):
- Slc6a4 (solute carrier family 6 member 4): ISO from OMIM; ISO PMID:14593431; ISO from ClinVar PMID:15995945; 1 more
- Hras (HRas proto-oncogene, GTPase): ISO PMID:8832771
- Slitrk5 (SLIT and NTRK-like family, member 5): ISO from CTD PMID:20418887
- Htr7 (5-hydroxytryptamine receptor 7): ISO PMID:17267119
- Gdnf (glial cell derived neurotrophic factor): treatment, IEP PMID:31927718
- Creb1 (cAMP responsive element binding protein 1): IDA PMID:31693870
- Bdnf (brain-derived neurotrophic factor): IEP PMID:31693870; ISO PMID:12836135 | treatment, IEP PMID:31927718
- Mecp2 (methyl CpG binding protein 2): ISO from ClinVar PMID:11007980
- Comt (catechol-O-methyltransferase): ISO PMID:11840516
- Htr1d (5-hydroxytryptamine receptor 1D): ISO from CTD PMID:10621951
- Htr2a (5-hydroxytryptamine receptor 2A): ISO from CTD PMID:19644229 | susceptibility, ISO from OMIM
- Hoxb8 (homeo box B8): ISO from CTD PMID:11779477
- Cckbr (cholecystokinin B receptor): ISO from CTD PMID:8878350
